Disease: hypertrophic cardiomyopathy 7
Species: Homo sapiens
Database: Alliance of Genome Resources disease annotations
Description: A familial hypertrophic cardiomyopathy that has material basis in heterozygous mutation in the TNNI3 gene on chromosome 19q13.4.
Identifier: DOID:0110313
Synonyms: CMH7; familial hypertrophic cardiomyopathy 7
Parent terms: is a familial hypertrophic cardiomyopathy
Evidence codes: IAGP association of genotype and phenotype; IEA electronic annotation

Associated genes (1):
- TNNI3 (troponin I3, cardiac type): implicated, IAGP | implicated via orthology, IEA based on Tnni3 (Mmu)
